Gene set: PMC6800452-41467 2019 12739 MOESM3 ESM.xlsx-Supplementary Data 14-Supplementary Data 14 Comparison Of Cytokine Profiling Between Down Syndrome And Systemic Lupus Erythematosus
Species: Homo sapiens
Database: Enrichr library Rummagene signatures
Study: PMC6800452
Set type: gene sets mined from supplementary tables of open-access papers
Resource: https://rummagene.com/

Labelled down (17):
IL15, CCL2, PIGF, IL2, CRP, CCL20, VEGFA, CXCL10, TSLP, IL31, CCL17, IL6, IL22, TNF, IL17C, IL10, IL17D
